Curated Gene Ontology annotations of one organism
Evidence codes: EXP inferred from experiment

extracellular region (cellular component, GO:0005576)
- P58762 (Toxin CqTX-A): located in, EXP PMID:11866126; located in, EXP PMID:26201970
- P0DQQ8 (Angiotensin-converting enzyme inhibitory peptide): located in, EXP PMID:27163886

nematocyst (cellular component, GO:0042151)
- P58762: located in, EXP PMID:11866126; located in, EXP PMID:26201970
- P0DQQ8: located in, EXP PMID:27163886

Organism: Chiropsoides quadrigatus
